Relations of Homo sapiens ABTB1 in curated interaction databases, through Pathway Commons

ABTB1 interacts with APEX1 (BioGRID) [PMID 28986522]; ATXN1 (IntAct) [PMID 32814053]; CAPRIN1 (IntAct/BioGRID) [PMID 30021884]; CARS1 (IntAct/BioGRID) [PMID 28514442, 33961781]; CUL3 (IntAct/BioGRID) [PMID 21145461, 25416956, 31515488]; DDX39A (BioGRID) [PMID 32393512]; DISC1 (IntAct) [PMID 31413325]; DNTTIP1 (BioGRID) [PMID 19930467]; EEF1A2 (IntAct/BioGRID) [PMID 25416956, 28514442, 31515488, 32296183, 33961781]; EEF1D (IntAct/BioGRID) [PMID 21516116, 28514442, 31515488, 32296183, 33961781]; FBXL17 (IntAct) [PMID 30190310]; MTDH (BioGRID) [PMID 22199357]; NTRK3 (IntAct/BioGRID) [PMID 35384245]; SMAD2 (BIND/IntAct/BioGRID) [PMID 15231748]; SMAD9 (BIND/IntAct/BioGRID) [PMID 15231748]; TARDBP (IntAct) [PMID 32814053]; TUBB7P (BioGRID) [PMID 33961781]; VARS1 (IntAct/BioGRID) [PMID 28514442, 33961781]; ZBTB21 (IntAct/BioGRID) [PMID 28514442, 33961781].